GO term: haptoglobin-hemoglobin complex
Species: Gallus gallus
Database: Gene Ontology annotations
Description: A protein complex formed by the stable binding of a haptoglobin to hemoglobin.
Identifier: GO:0031838
Parent terms: is a protein-containing complex
Aspect: cellular component
Evidence codes: IBA biological aspect of ancestor

Genes annotated directly: part of, IBA (7):
- HBA1 (hemoglobin subunit alpha 1)
- HBZ (hemoglobin subunit zeta)
- HBE1 (hemoglobin subunit epsilon 1)
- HBAD (hemoglobin alpha, subunit D)
- HBB
- HBE (hemoglobin subunit epsilon)
- HBBR (hemoglobin beta, subunit rho)
